Transcription factor: HOXB9 (homeobox B9)
Species: Homo sapiens
Database: ChEA3 tissue library, all tissues
Content: genes co-expressed with the factor in samples of this tissue

Co-expressed genes (300):
HOXB8, ABCB10P4, CPED1, SSX1, PRAME, ALDH1A2, SAGE1, CTCFL, MDC1, OR51B4, HOXB3, FAM178B, ADAMTS14, HOXB6, CIZ1, SOD1P3, OR51B5, AC009336.19, CT55, CDC45, GAGE1, DSCR4, HOXC4, RHOXF2, HIRA,
GS1-600G8.4, KCNH2, NUP214, PRRC2A, PHF19, PKLR, SSX3, PPIL2, ATXN2L, GTPBP2, RAC3, VARS1, SSX2, NMU, KHSRP, AK2, KMT5A, HOXB4, VWDE, ADAMTSL4, SSRP1, EEF2, RPL23AP42, YARS1, CRKL,
NUP205, PIM1, HK1, UBAC1, ANP32B, MEIOB, MAGEB1, SLC1A5, CT45A10, MAZ, BCOR, AARS1, NOC2L, HOXB5, UBR4, GABRE, NCAPG2, ICAM5, MAPK1, KDM5C, POM121, SF3A2, KIF2C, SLC6A8, TOMM20,
RCC1, GART, SSX2B, RHAG, RANBP1, TOP3B, XKR3, HNRNPUL1, DSCR8, GAGE2E, ASNS, U2AF2, CEP85, TRAP1, SMC1A, BAG6, YBX1, EXO1, UFD1, HCFC1, PTBP1, ZNF768, SRRM2, GARS1, HNRNPA3,
LRRC59, EPRS1, WASH5P, HNRNPL, MPP1, PA2G4, ILF3, KIFC1, DNM2, HBBP1, IRAK1, CNOT3, AP2B1, NUP153, PICALM, ATAD3A, PYCR2, INCENP, POLE, RUMY3, SND1, SLC4A2, CHERP, CNOT1, BX004987.1,
RNF40, RP6-24A23.6, EIF3B, SRCAP, TAF15, PRPF8, ZNF282, MDH2, RUMY4, SNRNP200, SPAG5, ABL1, NBPF4, HDGF, GANAB, HDAC1, FOXC1, PRC1, PES1P1, ZNF595, MAGEC1, KEL, HIC2, EEF1G, RPL4,
GCN1, XPOT, UBA2, CDT1, SNRPA, TBX1, NCAPD3, GTSF1, IPO7, DGCR8, VENTXP3, ZNF703, PARP1, GSE1, IRS4, LONP1, TMUB1, MED15, HOXD4, PI4KAP2, YDJC, ZNF664, XPO5, SETD1A, PASD1,
FBXL19, HOXD13, STRN4, ZNF598, POLD1, CHML, KPNB1, PRPF19, NONO, NBPF6, EIF2AK1, NUP188, NSD2, LMNB2, ACSM3, NET1, MNX1, CKAP5, TRIM28, ZKSCAN8, PYCR1, MTA2, DAZAP1, FBL, TICRR,
ORC1, CYP2F2P, LMNB1, MCM7, PKN3, SESN2, CCNA2, UBE2L3, PPP5C, DDX21, CBS, MCM4, CARM1, GRIN2D, CAD, SLC39A7, DHFR, REPIN1, RPL22, MAGEC2, CSAG1, UBE2S, ATXN3L, GOLGA2, GALNT12,
BRD2, RP13-16H11.9, ACIN1, HUWE1, HBZ, SPEN, TPX2, HOXB2, PBX2, CDK16, CS, MRPL37, TAOK2, NCR3LG1, ANKS6, MAGEA3, TPTEP1, LDB1, GTF2H4, SRPK1, HOXD10, RP11-536P16.5, SLC7A1, ZNF777, RAVER1,
SMC4, NOP14, ZBTB12, PRRC2B, NUP210, CCT7, FAR2P4, RUMY2, ESPL1, H2AX, NAA11, MTA1, NEMP1, HNRNPU, SLC25A1, KLHL17, CDC25A, AKAP8L, DDX39B, RCC2, GAGE2A, UBQLN4, LARP1, ISL2, BAZ2A,
HSPA9, PRKDC, RPL23AP47, SCAF1, SERBP1, CMTR1, MCM3AP, TCOF1, HOXA5, HYOU1, SNX18P2, DDX11, MYO1D, PSMD3, SUPT6H, MAGEA9B, SYMPK, SCAF4, SENP3, HBE1, NRDC, CPOX, OR52D1, IQGAP3, COL6A5
